Organism: Homo sapiens
Source: Enrichr library Enrichr Users Contributed Lists 2020
Set type: gene lists contributed by users
Resource: https://maayanlab.cloud/Enrichr

Up-regulated or higher (1113):
SLC38A10, RNF128, UBL4A, PODXL2, NRG1, CCNA2, KCTD3, NUFIP2, SH3GL1, GPAA1, CENPP, TCHP, MARK3, NPNT, GPR19, GCNT1, PSG1, SUGP2, COPS7A, MED6, MGAT4B, SCAMP5, ATP1A3, TECR, CDK6,
CCDC6, SLC37A4, LRG1, IL17RB, C4B, JCAD, DSCC1, MRPL16, USP2, NCAPG, SRP68, DAG1, CNP, MS4A3, SLC9A2, ITGB4, VPS54, CPA3, TBC1D2B, STAT2, RHOQ, NT5DC2, DHTKD1, POMT1, ESYT1,
ZDHHC12, ARHGEF40, DACH1, PLA2G4A, MAP3K6, L2HGDH, NRTN, XRCC1, MLLT10, SETD6, PSAT1, SAXO6, ATP1B1, MCPH1, SOS1, CEP152, NMUR1, MICU1, HMBS, RTN4R, IQGAP3, TGFBR1, NDC1, DKK3, BMP2,
KIF2C, PARP11, REEP1, SEMA6B, SEMA4D, PLPPR3, BAZ1A, LAMC1, ERP29, MIGA2, COX4I2, OAF, SERINC1, AURKB, TMPPE, RFWD3, TWF1, ABCC5, LRP4, WFS1, RSRP1, TNS4, KCNA3, TSPO, ISYNA1,
TTYH2, APBA1, OXCT1, SLC43A2, TIMELESS, CPNE7, CDCA8, LAMC3, TRPS1, HEXA, GPC1, NOMO1, RSAD2, FCGR2C, PAM, PPAN, AKAP12, SMUG1, SKA3, SKAP1, IL18BP, BAZ2A, NAMPT, INTS1, PPAN-P2RY11,
GBP3, ITPR1, TPH1, DEPTOR, TNNI1, ARMCX3, ALAS1, BUB1, TNFRSF1A, KIF22, ARHGAP35, TBC1D5, PTPRF, PARP8, IGSF6, FUT8, ARHGAP19, CENPA, ATP13A1, NPY, MAN2B1, TOR1AIP2, CYP46A1, PDSS1, RRBP1,
ANKRD49, STEAP3, KLRG1, ABCA9, THSD4, ABCF2-H2BK1, MINDY3, PDE3B, ITGAL, CYSLTR1, CSF1R, DAAM1, CENPN, TMEM119, KIF14, RPN1, ITGAV, NEIL3, STAB2, PIMREG, NCLN, CEACAM1, ALG14, DDX23, CNDP2,
ASS1, TMEM63B, AMPH, MOSPD1, PALM, SLCO4A1, HPSE, E2F2, SLC19A1, GOLT1B, METTL6, DPP9, PPARG, SHANK2, CDCA3, ACAT2, TEP1, MCF2L, UBASH3A, XAF1, PPFIA1, KNL1, ASAP1, LETM1, QSOX2,
C4B_2, SESN1, NOMO2, RARG, ZBTB16, NECAP2, TMEM147, PCGF3, TMEM176A, CCDC57, SELENOI, FXYD1, CPD, BIRC5, HMGN2, GNPTAB, RGL2, VAMP3, HIP1, ETHE1, PCSK1, NUP85, IFT57, SPIRE1, FNTB,
TNFAIP2, SPPL2B, FAM111A, ABHD17A, SNX18, KIFC3, SIPA1L2, FCGR2A, SLC25A12, CSF2RB, LARP1, MBD6, THOP1, ITK, SKIDA1, SAPCD2, MCM10, TMEM97, COL18A1, TOR3A, TNFRSF25, HSPA1B, SACK1D, IL9R, PADI2,
LAPTM4A, DSP, ST6GALNAC4, PI16, PARP10, PKMYT1, TPSB2, FOXM1, RUVBL2, RASGRP2, SORL1, ABCA2, SLC25A22, PIGN, FAM20C, MEF2D, SPTA1, SLC35B1, ABCD2, UBE2W, GNB4, SLC4A11, MLEC, CLPB, ITPRIPL2,
GATA1, TYROBP, CSGALNACT2, STAU1, ADPGK, STT3B, CDKN1A, ARAP3, RERE, LDLRAD3, SEMA6D, TEX2, NUAK2, TMEM215, PSTPIP2, ATP8B4, TSEN34, POU2F2, KCNG1, WDR90, ASPH, CHPT1, MMP8, KNSTRN, USP41P,
BRWD3, TMEM59, RGS10, MXD1, DGAT2, P2RY2, BLM, ST3GAL2, FHL2, DRAM1, AMDHD2, FKBP1C, PKIG, CHML, PHF20L1, EMILIN1, DHX40, FFAR2, ECM1, MBTPS1, GNA14, CCNYL1, ROBO3, TTK, DUSP3,
MFSD2B, MX1, HDC, ABTB2, MTMR9, P2RX4, MC5R, IRF1, GRIA3, CHURC1-FNTB, OAS2, CCDC18, NID2, PPP2R5D, ARHGAP45, FNDC3A, SLC1A4, SKA1, CYP20A1, CD68, LONP1, CNPY3, NAGPA, IFT22, HOMER2,
RAB12, SSBP4, L3MBTL2, RUNX3, CDC25C, EMID1, LUC7L3, CRTAP, ARHGEF39, TMEM229B, SOCS1, GSE1, TJP1, NPC2, WASL, CEBPB, ATRN, SNHG20, PYCR1, LMNA, MET, POFUT4, KIF24, ATP4A, FBXO27,
GP1BA, UBTD1, OLR1, MIB1, SPAG5, PARP12, RNF213, TXK, ENDOD1, FCGR2B, CIT, DTX4, SKP2, MYO7A, CLEC12A, FLNB, SH2B3, STAM2, HS6ST2, SMCHD1, CEBPE, TM6SF1, GOLM1, MAPKAPK2, BRCA1,
TFRC, RACGAP1, BMP7, ECE2, PARD3, PTPRU, SDF2L1, RASGRP1, MKI67, CACNA1F, PLVAP, EPHA7, POLD2, SIK2, SPC24, ENKD1, CARMIL1, CCR8, KCNMA1, RAB2A, AKT1S1, MAF, SCARB2, ATP2B1, BST2,
RXRG, DOCK10, NBR1, PTGIR, SH2D2A, INCENP, CLTA, NAB1, GADD45G, PDIA5, ATP6AP2, ATP6V0B, MLXIP, RTN1, SCUBE3, ACTR1B, CELSR2, KPNA2, UQCRC1, BCL2, LZTFL1, POC1A, ARID3A, COL5A1, SLC35B2,
F10, CD48, PSG9, SLC2A8, GZMH, CLEC5A, RTN4IP1, COL7A1, KLC2, GATC, ITGA1, TBC1D2, PSG6, CX3CR1, CENPE, FKBP11, LRRC20, ALDH6A1, TBL2, TAPBPL, TCN2, GTPBP1, CORO2A, PRDX5, RIPOR1,
PACSIN1, P4HB, ACAA2, MAD2L1, HS3ST3B1, KIF15, CDCA2, SPNS1, GADD45B, PSG3, CMTR1, AGO2, FBLN1, SGCB, TMEM120B, CNN3, KCNJ5, EPDR1, NUP210, HSD17B1, KIF11, GTF2F1, CKAP4, TNFRSF12A, SLC35F6,
RAPGEF3, TROAP, WDR62, XPNPEP1, EPOP, CREG1, MUS81, TMEM87B, PRR11, ENDOG, GATA2, PECAM1, CEACAM5, NUCKS1, TNRC18, PRMT7, FERMT3, IFI35, DPP7, HGS, F13A1, SLC24A3, RPAIN, ABCB9, TMTC3,
TNKS, CSRP3, CNTN3, ITGA2B, ZNFX1, C1QTNF12, PLEK, CDC6, PIK3R3, TMED3, TCIRG1, NEBL, CCNB2, STX17, ADO, DRC7, PLOD3, RNF168, TMEM184B, MAFG, BOD1L2, BOD1, GRIN2D, NCAPD2, RMDN3,
BCL11B, ACSL1, MYBL2, CHST13, PIF1, CXCR6, FES, KLF13, TUBB3, UFSP1, IRF7, ECT2, ACER3, KLF9, IL3RA, LAMP1, BPHL, CST7, IL6ST, SLC16A3, CCL5, MPO, DOLK, IFNAR1, SGO1,
MIIP, CDC20, SOX12, B3GALT2, ATF6B, TCF7, TREM1, ITGB7, FLRT2, AP3S1, AGRN, XYLT1, NUCB1, CCNYL3, AHCYL2, CSF3R, VAV2, SH3PXD2B, ADAM8, FANCA, BAG3, CXCL10, CD63, CDC42EP4, ADAP1,
CDCA5, ZEB2, HSPA1A, FAM8A1, STARD3, UBE2C, FGL2, DUSP7, ABHD11, WHRN, CASP8, CNR2, SRD5A1, SCARB1, PLAC8, TRAFD1, PCNX3, PLIN2, SYVN1, CCZ1, PKN2, RALB, EMILIN2, IL2RB, LCN2,
CCNJ, MAPKAPK3, TIFAB, KDSR, NSF, SARS2, CERCAM, KISS1R, ZBP1, SON, AURKA, MNS1, STAT1, STK16, ELOA, VSIR, IRF8, USP18, PRODH, MS4A2, EXOSC5, DCTN1, FAM78B, PCYT1A, TESC,
KCNC1, EIF2AK2, MILR1, CERS6, PIK3R6, KLF1, ANLN, ABCF1, FOXK1, RUNX1, CHEK2, LGALS3BP, HP, SLC7A8, NUF2, ACHE, ERLIN1, UCP2, SELL, RPN2, TACSTD2, KCNIP3, LY6E, IFFO1, STAG3,
SLC2A6, CROCC, GBP2, DEPDC1B, C5AR1, CENPM, CCR9, CALCA, IER5L, CHTF18, CD300LB, APOE, PDLIM4, RNF149, ZWILCH, CRTC3, PERP, MOXD1, COPG1, CD14, CTNNB1, SLC20A2, TTC39C, OXA1L, RFC5,
TMED1, RCN1, GAMT, SGMS2, LMO1, SRSF1, TSPAN17, CCNYL2, MAD1L1, ITPKB, CALR, P2RY1, GLA, PRTN3, MSRB1, INPP4B, PGP, REEP6, SLC12A9, ACACA, FAHD1, SFXN2, MASTL, ECSIT, E2F1,
EDEM3, MTMR2, IDH1, KDELR2, FANCD2, ANXA3, SPNS3, ISG15, SCOC, THBD, CDK16, GALNS, ADAMTSL4, SUV39H2, DIO2, NSL1, NRP1, PSG8, PAPSS2, CCND1, PGLS, AGPAT5, SEC31B, FYCO1, BCL2L1,
HCK, FKBP1A, ACY1, ICOS, EMC8, CPPED1, GATA3, TAPBP, TGM1, CLEC10A, TPSAB1, DAXX, FCER1A, PRRC2B, MTOR, ITGA5, TUBA8, SPN, RPS6KA2, PTPN7, MXD3, NAA25, ANO1, KDM5C, MXD4,
ARHGAP39, ENAH, TACC1, SAMHD1, HACD1, UBE3C, SELPLG, EPOR, TMEM165, CYP11A1, SLC12A4, PSMC1, ADAR, HMGA1, PDE4D, B4GALNT1, LRRC34, OLFM4, MMD, ARG1, YTHDF3, FN1, ANKLE1, RBMX, FPR1,
EP400, HACD2, FCER1G, RASAL2, BAIAP3, ORAI3, PKIB, MYO1C, SPON1, DOCK8, GAS2L3, RBFA, TDRD5, CHDH, ATP11A, RNASEH2C, CSF1, CYB5B, PLCB3, DCUN1D4, CFL2, ADAM15, HSPA2, CTSG, SRPK3,
LMO4, TRB, ITGA4, BSG, MRPL28, ELANE, SLC35E3, PSG4, IL2RA, SLC5A6, PLA2G15, CDS1, SERPINE2, GP5, TSPO2, LGALS9B, ATPAF1, KATNB1, MX2, BTNL9, TDP1, GALK1, UNC93B1, PAFAH1B2, ABCF2,
DUS1L, SIVA1, EGLN3, NEK2, C4A, FRRS1, SPATS2, COL5A3, TAOK1, NECAP1, FGF3, NUP107, TPX2, RAB44, SDC3, MOGAT2, GNA11, CYB5R3, LMNB1, ATP8A1, CMPK2, HMMR, B3GNT8, GZMB, ABCA7,
PHKA2, TMEM86A, MDH2, PRG3, STX11, RAB3IP, TM9SF2, GNA15, CTNNA2, SLC31A1, DSN1, S1PR3, HSPA12A, MAN1A2, STOM, STC2, KHK, LTBP1, HDAC5, EHD4, ZBTB18, ADGRG3, LGALS9, ALDH16A1, PTPRS,
KEL, HELZ2, ATRNL1, CCNB1, MIS18BP1, MTMR14, E2F8, CCZ1B, CXCR2, DOK3, TOX2, CELSR3, P2RY14, CEACAM7, TREM2, DPY19L1, TOMM40, TBC1D9B, ARHGAP11A, TNFRSF19, GBP1, AQP1, PAK4, IL33R, TLCD1,
SERPINF1, TRBC1, DLGAP5, GRN, C3, HAP1, MMP19, MMP9, SNTB1, ROGDI, SPHK1, REXO5, MLLT1, TESPA1, NOMO3, GAPT, ARF4, STX12, ABL2, IGF2BP3, ABCB4, CD151, NCK2, CTSZ, ATAD2,
CENPI, SCAMP3, THEMIS2, IKZF2, CENPF, EPAS1, ADAM9, ELOVL2, ITM2C, SOAT2, CAMKV, INPP5A, UHRF1, PMAIP1, ID1, EXOC3L2, FARSA, TTLL4, NXT2, EMC1, CKAP2L, SMAD5, SLC4A8, PSMC3, FMR1,
AARS2, GCAT, FRS2, TRBC2, ALDH4A1, SLC16A10, COG4, PSG7, HPR, PPM1J, LGALS9C, CEACAM6, TESK2, MTUS1, LY86, ATP6V0A1, DCAKD, LRP8, EIF3B, ADAM11, DDOST, CSNK1G3, CEP128, TECPR2, OGFR,
TSPOAP1, NIN, HADHB, ESPL1, NANS, GSR, DSTN, DHRSX, PDCD1, SH2B2, TGFB1, PXDC1, GORASP2, DVL1P1, DMKN, ATP6AP1, CMA1, SLC37A3, LPCAT3, CYC1, CD177, TRIM25, DDX41, IGF2BP2, VCPIP1,
SLC45A3, CASK, HTT, PLA2G6, SPATA2L, ST6GALNAC3, SELP, SERPINB2, RECQL4, GLB1, EPX, SLC22A4, RHBDF2, UBA7, GTSE1, RAD51C, MLKL, HK3, UAP1L1, TDRD7, LGALS1, CRK, WDHD1, GGN, STIL,
TM7SF3, TAGLN2, NT5E, RAB3D, SUN1, HS3ST1, IFI44, CCND3, PRKAB2, FURIN, PASK, TAOK3, LAT2, CEBPD, G6PC3, TPSG1, TACC3, CLEC7A, PTPN13, GP1BB, ALOX5, NAALADL1, LMAN1, IFIT3, PDE7B,
BORA, KIF20B, ABCD1, MOSPD3, ERMAP, CLDN15, PLOD1, GPR160, OAS3, FEZ2, GNG12, PIEZO1, LMTK1, FMNL3, ITGB3, MEFV, SKIL, PRSS16, PPP1R37, PARP14, CARD9, NOCT, PRC1, DVL1, MYB,
TOP2A, KNTC1, CDH1, CDK5R1, FAM117A, PLK1, SPI1, MGAT5, CHD7, IFNGR2, CCDC184, TLR7, RAD54L

Gene list: HOM vs WT KLS
